# intrahepatic cholestasis

Organism: Mus musculus
Source: Alliance of Genome Resources disease annotations
Evidence codes: IEA electronic annotation; TAS traceable author statement

A cholestasis characterized by impairment of the bile flow caused by obstruction located in liver.

Associated genes (15):
- Abcb11 (ATP-binding cassette, sub-family B member 11): implicated via orthology, IEA based on ABCB11 (Hsa)
- Abcb4 (ATP-binding cassette, sub-family B member 4): implicated, TAS (Abcb4<tm1Bor>) PMID:21292027 | implicated via orthology, IEA based on ABCB4 (Hsa)
- Atp8b1 (ATPase, class I, type 8B, member 1): implicated via orthology, IEA based on ATP8B1 (Hsa)
- Cxcl2 (C-X-C motif chemokine ligand 2): marker via orthology, IEA based on Cxcl2 (Rno)
- Entpd1 (ectonucleoside triphosphate diphosphohydrolase 1): marker via orthology, IEA based on Entpd1 (Rno)
- Hsd3b7 (hydroxy-delta-5-steroid dehydrogenase, 3 beta- and steroid delta-isomerase 7): implicated via orthology, IEA based on HSD3B7 (Hsa)
- Il17f (interleukin 17F): marker via orthology, IEA based on Il17f (Rno)
- Ltc4s (leukotriene C4 synthase): marker via orthology, IEA based on Ltc4s (Rno)
- Nr0b2 (nuclear receptor subfamily 0, group B, member 2): marker via orthology, IEA based on Nr0b2 (Rno)
- Nr1h4 (nuclear receptor subfamily 1, group H, member 4): implicated via orthology, IEA based on Nr1h4 (Rno)
- Slc22a1 (solute carrier family 22 (organic cation transporter), member 1): marker via orthology, IEA based on Slc22a1 (Rno)
- Slc22a2 (solute carrier family 22 (organic cation transporter), member 2): marker via orthology, IEA based on Slc22a2 (Rno)
- Slc25a12 (solute carrier family 25 (mitochondrial carrier, Aralar), member 12): implicated via orthology, IEA based on AGC1 (Sce)
- Slc25a13 (solute carrier family 25 (mitochondrial carrier, adenine nucleotide translocator), member 13): implicated via orthology, IEA based on AGC1 (Sce)
- Slc25a18 (solute carrier family 25 (mitochondrial carrier), member 18): implicated via orthology, IEA based on AGC1 (Sce)

Shown not to apply (1):
- Atp8b1 : not implicated, TAS (Atp8b1<tm1Nbf>) PMID:14976163

Further genes annotated to more specific terms (100):
Abca1, Abcc2, Ace, Ace2, Agt, Akp3, Alpi, Alpl, Alppl2, Amacr, Aqp4, Atp10a, Atp10b, Atp10d, Atp8b2, Atp8b3, Atp8b4, Atp8b5, Ca1, Ca2, Ccl5, Ccn2, Cd14, Cd68, Cdkn1a,
Cenpb, Col1a1, Cpeb1, Cpeb4, Ctla4, Dag1, Dnase1, Entpd2, Fas, Foxp3, Gch1, H2-Aa, Hamp, Hamp2, Hdac3, Hhip, Hmox1, Icam1, Ifng, Il10, Il10ra, Il12a, Il12rb1, Il18, Il1b,
Il4, Il6, Jag1, Jak2, Kif12, Krt18, Lbr, Lep, Lepr, Map3k14, Mas1, Mir223, Mmp13, Mmp2, Mmp3, Mmp9, Msn, Muc2, Myo5b, Nos2, Nos3, Notch2, Nr3c1, Nup62, Pde5a,
Ppargc1a, Pskh1, Rela, Ren1, Ren2, Rhoa, Rock2, Rps6kb1, Sell, Sema7a, Slc51a, Slco1a1, Slco1c1, Sod2, Stat4, Tjp2, Tlr9, Tnf, Usp53, Utp4, Vdr, Vegfa, Vps33b, Zc3h12a, Zfyve19

Identifier: DOID:1852
Synonyms: intrahepatic bile duct obstruction; Intrahepatic Biliary Stases; Intrahepatic Biliary Stasis; intrahepatic cholestases; neonatal intrahepatic cholestasis
Parent terms: is a cholestasis; is a liver disease
Child terms with annotated genes: progressive familial intrahepatic cholestasis (20); intrahepatic cholestasis of pregnancy (4); benign recurrent intrahepatic cholestasis (2); congenital bile acid synthesis defect 4 (1); primary biliary cholangitis (81); Alagille syndrome (2)
